18S rRNA cytidine N-acetyltransferase activity
Saccharomyces cerevisiae S288C, Gene Ontology annotations

Catalysis of the reaction: a cytidine in 18S rRNA + acetyl-CoA + ATP + H2O = an N(4)-acetylcytidine in 18S rRNA + ADP + phosphate + CoA + H+.

Identifier: GO:1990883
Parent terms: is a N-acetyltransferase activity; is a catalytic activity, acting on a rRNA
Aspect: molecular function
Evidence codes: EXP inferred from experiment; IBA biological aspect of ancestor; IDA direct assay; IEA electronic annotation

Genes annotated directly (1):
- KRE33 (ribosome biosynthesis protein KRE33): enables, IDA PMID:25086048; EXP PMID:25653167; IBA; IEA
